negative regulation of distal tip cell migration
Caenorhabditis elegans, Gene Ontology annotations

Any process that stops, prevents or reduces the frequency, rate or extent of distal tip cell migration.

Identifier: GO:1903355
Synonyms: down regulation of distal tip cell migration; down-regulation of distal tip cell migration; downregulation of distal tip cell migration
Parent terms: is a negative regulation of cell migration; is a regulation of distal tip cell migration
Regulates: negatively regulates distal tip cell migration
Aspect: biological process
Evidence codes: IMP mutant phenotype

Genes annotated directly (3):
- blmp-1 (B lymphocyte-induced maturation protein 1 homolog): involved in, IMP PMID:24968003
- mig-39 (HAT C-terminal dimerization domain-containing protein;Zinc finger BED domain-containing protein 39): acts upstream of or within positive effect, IMP PMID:25446539
- vab-3 (Paired box protein 6 homolog): involved in, IMP PMID:17606640
